Organism: Xenopus tropicalis
Source: Alliance of Genome Resources disease annotations
Evidence codes: IEA electronic annotation

Associated genes (1):
- foxn1 (forkhead box N1): implicated via orthology, IEA based on Foxn1 (Rno)

Further genes annotated to more specific terms (2):
aqp4 LOC100487834

Disease: thymus gland disease
disease of thymus gland
Identifier: DOID:533
Synonyms: disease of thymus gland; thymus gland disorder
Parent terms: is a endocrine system disease; is a lymphatic system disease
Child terms with annotated genes: Thymus Neoplasms (2)
